# Merkel cell carcinoma

Organism: Homo sapiens
Source: Enrichr library Rare Diseases GeneRIF Gene Lists
Set type: genes associated with a disease
Resource: https://www.ncbi.nlm.nih.gov/gene/about-generif

Genes (129):
BAX, ISL1, GATA3, TLR4, GLI1, ELAVL1, POU5F1, ASCL1, MIR375, DNTT, MST1, HAVCR2, PTGS2, KRT5, CDH1, SATB2, MMP26, INSM1, ABCG2, NOTCH1, CTNNBIP1, CD9, TLR7, CTNNB1, CD163,
NKX2-1, SERPINB3, RB1, STAT5B, MAP2, KITLG, EIF4EBP1, MST1R, DEK, BRD4, MAL, MIR34A, PPP4R1, MYCL, BCL2, BRAF, WNT5A, IFNA2, SELE, APOE, RASSF1, KRT14, SSTR2, ERBB4, CD99,
POU4F3, AKT1, BMI1, TLR9, PDCD1, ENO2, SKP2, PPP4C, TERT, TP63, BIRC5, NCAM1, STMN1, TLR2, TLR5, TWIST1, PHLDA1, SH3GLB1, NKX2-2, SNAI2, MGMT, TP53, FCER2, SOX2, KIT,
MICB, IFNG, TGFB1, ITGB3, FLI1, ALK, HIP1, LPL, CHGA, KRT7, IGF2BP3, MMP21, CCND1, ITGB5, PDGFRA, KRT17, CTCF, PAX5, SOX9, IKBKG, GPC3, EZH2, VIM, SSTR5, ESR2,
PML, MMP28, MYC, KMT2A, KPNA2, AXIN2, SERPINB4, SDHD, IGF1R, PAX8, REG4, PIK3CA, EGFR, CDKN2A, MICA, MMP10, MTOR, KRT20, DUSP2, ATOH1, SSTR1, SHH, CADM1, CD274, TGFBR2,
CD200, ABCB5, FBXW7, SPARCL1
